Organism: Mus musculus
Source: Gene Ontology annotations
Aspect: cellular component
Evidence codes: IBA biological aspect of ancestor; IDA direct assay; IEA electronic annotation; ISO sequence orthology; ISS sequence or structural similarity; TAS traceable author statement

Genes annotated directly (14):
- Acta1 (actin alpha 1, skeletal muscle): is active in, IBA | located in, TAS PMID:2731651; IEA; ISO
- Actn2 (actinin alpha 2): located in, TAS PMID:8618961
- Actn3 (actinin alpha 3): located in, TAS PMID:8618961
- Fhod3 (formin homology 2 domain containing 3): located in, ISO
- Lmod1 (leiomodin 1 (smooth muscle)): is active in, IBA
- Lmod2 (leiomodin 2 (cardiac)): is active in, IBA
- Lmod3 (leiomodin 3 (fetal)): is active in, IBA | located in, IEA; ISO
- Neb (nebulin): located in, TAS PMID:8618961
- Tmod1 (tropomodulin 1): is active in, IBA | located in, IEA; ISO
- Tmod2 (tropomodulin 2): is active in, IBA
- Tmod3 (tropomodulin 3): is active in, IBA | located in, IDA PMID:20368620
- Tmod4 (tropomodulin 4): is active in, IBA | located in, IDA PMID:20368620; IEA; ISO
- Tnnt2 (troponin T2, cardiac): located in, ISS; ISO
- Ttn (titin): located in, ISO

Further genes annotated to more specific terms (9):
- Tnni1 (troponin I, skeletal, slow 1)
- Tnnc2 (troponin C2, fast)
- Tnni3 (troponin I, cardiac 3)
- Tpm1 (tropomyosin 1, alpha)
- Tnnt1 (troponin T1, skeletal, slow)
- Tnnc1 (troponin C, cardiac/slow skeletal)
- Tnnt3 (troponin T3, skeletal, fast)
- Tpm2 (tropomyosin 2, beta)
- Tnni2 (troponin I, skeletal, fast 2)

GO term: striated muscle thin filament
Filaments formed of actin and associated proteins; attached to Z discs at either end of sarcomeres in myofibrils.
Identifier: GO:0005865
Parent terms: is a myofilament; part of actin cytoskeleton; part of sarcomere
Child terms with annotated genes: troponin complex (8); muscle thin filament tropomyosin (2)
